phenylacetate catabolic process
Rattus norvegicus, Gene Ontology annotations

The chemical reactions and pathways resulting in the breakdown of phenylacetate.

Identifier: GO:0010124
Synonyms: phenylacetate breakdown; phenylacetate catabolism; phenylacetate degradation
Parent terms: is a xenobiotic catabolic process; is a benzene-containing compound metabolic process; is a monocarboxylic acid catabolic process
Aspect: biological process
Evidence codes: IBA biological aspect of ancestor; IDA direct assay

Genes annotated directly (3):
- Acaa1a (acetyl-CoA acyltransferase 1A): involved in, IBA
- Acaa1b (acetyl-Coenzyme A acyltransferase 1B): involved in, IBA
- Pon3 (paraoxonase 3): involved in, IDA PMID:12946270
